limbic system development (GO:0021761)
Mus musculus, miEAA, GO Annotations indirect mature

microRNAs (11):
mmu-miR-124-3p mmu-miR-137-3p mmu-miR-153-3p mmu-miR-17-5p mmu-miR-20a-5p mmu-miR-327 mmu-miR-340-5p mmu-miR-363-3p mmu-miR-539-5p mmu-miR-706 mmu-miR-92a-3p
